# (9Z,12E)-12-nitrooctadeca-9,12-dienoic acid

Organism: Homo sapiens
Source: DSigDB
Evidence: ChEMBL activity

Targets (1):
- PPARG (peroxisome proliferator activated receptor gamma)
